Compound: PD227565
Species: Homo sapiens
Database: Probes & Drugs

Targets (4):
- GFER (growth factor, augmenter of liver regeneration): biochemical pActivity 5.36
- L3MBTL1 (L3MBTL histone methyl-lysine binding protein 1): biochemical pActivity 4.4
- AMPC: biochemical pActivity 4.55
- LMNA (lamin A/C): biochemical pActivity 4.9
